# developmental and epileptic encephalopathy 38

Organism: Homo sapiens
Source: Rat Genome Database disease ontology annotations
Evidence codes: IAGP association of genotype and phenotype

A developmental and epileptic encephalopathy characterized by onset of seizures between 4 and 7 months of age, severely impaired global development, hypotonia with poor head control, and visual inattention that has material basis in homozygous or compound heterozygous mutation in the ARV1 gene on chromosome 1q42.

Genes annotated directly (1):
- ARV1 (ARV1 fatty acid homeostasis modulator): IAGP from ClinVar; IAGP from OMIM; IAGP from ClinVar PMID:25741868; 1 more

Identifier: DOID:0080417
Synonyms: DEE38; early infantile epileptic encephalopathy 38; EIEE38; glycosylphosphatidylinositol biosynthesis defect 23; GPIBD23
Parent terms: is a early infantile epileptic encephalopathy; is a autosomal recessive disease; is a developmental and epileptic encephalopathy; is a Glycosylphosphatidylinositol Deficiency
